Bluetongue virus (serotype 17 / isolate USA): curated Gene Ontology annotations
Source: UniProt-GOA
Evidence codes: ISS sequence or structural similarity

ATP hydrolysis activity (molecular function, GO:0016887)
- Segment-9 (Helicase VP6-A): enables, ISS

host cell Golgi apparatus (cellular component, GO:0044177)
- Segment-10 (Non-structural protein P8): located in, ISS

host cell plasma membrane (cellular component, GO:0020002)
- Segment-10: located in, ISS
